Focal sensory seizure with vestibular features
Homo sapiens, Human Phenotype Ontology gene annotations

A seizure characterized by symptoms of dizziness, spinning, vertigo or sense of rotation as its first clinical manifestation.

Identifier: HP:0032759
Synonyms: Focal vestibular seizure; Partial vestibular seizure; Vestibular aura
Parent terms: is a Focal sensory seizure

Genes with this phenotype in their diseases (3):
- LGI1 (leucine rich glioma inactivated 1): epilepsy, familial temporal lobe, 1 (OMIM:600512, 1/11)
- MICAL1 (microtubule associated monooxygenase, calponin and LIM domain containing 1): epilepsy, familial temporal lobe, 1 (OMIM:600512, 1/11)
- RELN (reelin): epilepsy, familial temporal lobe, 1 (OMIM:600512, 1/11)
